Organism: Mus musculus
Source: DIANA-TarBase v9

Targets supported by HITS-CLIP (45):
- Srrm2 (serine/arginine repetitive matrix 2)
- Clu (clusterin)
- Supt6 (SPT6, histone chaperone and transcription elongation factor)
- Sh3bp5 (SH3-domain binding protein 5 (BTK-associated))
- Prrc2a (proline-rich coiled-coil 2A)
- Ccnj (cyclin J)
- Pacsin2 (protein kinase C and casein kinase substrate in neurons 2)
- Ivd (isovaleryl coenzyme A dehydrogenase)
- Map3k1 (mitogen-activated protein kinase kinase kinase 1)
- Dst (dystonin)
- Cpd (carboxypeptidase D)
- Myo10 (myosin X)
- Crot (carnitine O-octanoyltransferase)
- Cemip2 (cell migration inducing hyaluronidase 2)
- Pomk (protein-O-mannose kinase)
- F5 (coagulation factor V)
- Ap2a1 (adaptor-related protein complex 2, alpha 1 subunit)
- Gpam (glycerol-3-phosphate acyltransferase, mitochondrial)
- Unc93b1 (unc-93 homolog B1, TLR signaling regulator)
- Mmachc (methylmalonic aciduria cblC type, with homocystinuria)
- Zfp36l1 (zinc finger protein 36, C3H type-like 1)
- Dbr1 (debranching RNA lariats 1)
- Ppp1r12c (protein phosphatase 1, regulatory subunit 12C)
- Arhgap5 (Rho GTPase activating protein 5)
- Cps1 (carbamoyl-phosphate synthetase 1)
- Prkar2a (protein kinase, cAMP dependent regulatory, type II alpha)
- Arih2 (ariadne RBR E3 ubiquitin protein ligase 2)
- Wnk1 (WNK lysine deficient protein kinase 1)
- Etnk1 (ethanolamine kinase 1)
- Psmb2 (proteasome (prosome, macropain) subunit, beta type 2)
- Pirt (phosphoinositide-interacting regulator of transient receptor potential channels)
- Eif4g2 (eukaryotic translation initiation factor 4, gamma 2)
- Ank3 (ankyrin 3, epithelial)
- Maged1 (MAGE family member D1)
- Lonp2 (lon peptidase 2, peroxisomal)
- C3 (complement component 3)
- Secisbp2l (SECIS binding protein 2-like)
- Ddx5 (DEAD box helicase 5)
- Ndrg2 (N-myc downstream regulated gene 2)
- Arhgef10l (Rho guanine nucleotide exchange factor 10-like)
- Epb41 (erythrocyte membrane protein band 4.1)
- Arpc1a (actin related protein 2/3 complex, subunit 1A)
- Csnk1a1 (casein kinase 1, alpha 1)
- Wdr26 (WD repeat domain 26)
- Tkfc (triokinase, FMN cyclase)

Targets supported by qCLASH (11):
Cybc1 Eef2kmt Gm21833 H1f4 Pcbd2 Pim1 Slamf6 Sptbn5 Tmem38b Uba6 Zbtb35

microRNA: mmu-miR-328-3p
